Disease: generalized epilepsy with febrile seizures plus 9
Species: Rattus norvegicus
Database: Rat Genome Database disease ontology annotations
Description: A generalized epilepsy with febrile seizures plus that has material basis in heterozygous mutation in STX1B on chromosome 16p11.2.
Identifier: DOID:0111301
Synonyms: GEFS+9; GEFS+, type 9; GEFSP9; generalised epilepsy with febrile seizures plus 9; generalised epilepsy with febrile seizures plus type 9; generalized epilepsy with febrile seizures plus, type 9
Parent terms: is a generalized epilepsy with febrile seizures plus
Evidence codes: ISO sequence orthology

Genes annotated directly (1):
- Stx1b (syntaxin 1B): ISO from OMIM; ISO from ClinVar PMID:16199547
